positive regulation of myeloid cell apoptotic process (GO:0033034)
Homo sapiens, miEAA, GO Annotations indirect mature

microRNAs (28):
- hsa-miR-6513-5p
- hsa-miR-3122
- hsa-miR-6779-5p
- hsa-miR-30c-1-3p
- hsa-miR-3913-5p
- hsa-miR-6811-3p
- hsa-miR-3689c
- hsa-miR-214-5p
- hsa-miR-450a-1-3p
- hsa-miR-3689b-3p
- hsa-miR-6883-5p
- hsa-miR-3689a-3p
- hsa-miR-363-5p
- hsa-miR-4728-5p
- hsa-miR-6780a-5p
- hsa-miR-887-5p
- hsa-miR-6799-5p
- hsa-miR-30b-3p
- hsa-miR-6788-5p
- hsa-miR-149-3p
- hsa-miR-6745
- hsa-miR-3165
- hsa-miR-1273h-5p
- hsa-miR-383-3p
- hsa-miR-6514-3p
- hsa-miR-6785-5p
- hsa-miR-30c-2-3p
- hsa-miR-7106-5p
